Gene set: DOBUTAMINE
Species: Homo sapiens
Database: Harmonizome dataset DGIdb Drug Targets 2026
Description: A catecholamine that is 4-(3-aminobutyl)phenol in which one of the hydrogens attached to the nitrogen is substituted by a 2-(3,4-dihydroxyphenyl)ethyl group. A beta1-adrenergic receptor agonist that has cardiac stimulant action without evoking vasoconstriction or tachycardia, it is used as the hydrochloride to increase the contractility of the heart in the management of acute heart failure. (Chemical Entities of Biological Interest Ontology, CHEBI_4670)
Link: https://dgidb.org/results?searchType=drug&searchTerms=DOBUTAMINE
Set type: drug
Association: protein-drug associations by data aggregation and curation
Measurement: association by data aggregation

Genes (2):
- ADRB1 (adrenoceptor beta 1)
- DRD1 (dopamine receptor D1)
